Organism: Homo sapiens
Source: miEAA, miRTarBase mature

microRNAs (1):
- hsa-miR-193b-3p

microRNA set: NSDHL
